protein O-linked glycosylation
Danio rerio, Gene Ontology annotations

A glycoprotein biosynthetic process starting with the covalent linkage of carbohydrate or carbohydrate derivative unit via a glycosidic bond to the oxygen atom of a serine, threonine, hydroxylysine, hydroxyproline or tyrosine side chain in a protein, which can be further elongated with the sequential addition of sugar units resulting in the formation of a protein O-linked glycan.

Identifier: GO:0006493
Synonyms: protein amino acid O-linked glycosylation
Parent terms: is a glycoprotein biosynthetic process
Child terms with annotated genes: protein O-linked glycosylation via N-acetylgalactosamine (6); protein O-linked glycosylation via mannose (11); protein O-linked glycosylation via fucose (4); protein O-linked glycosylation via glucose (3); protein O-linked glycosylation via xylose (31)
Aspect: biological process
Evidence codes: IBA biological aspect of ancestor; IEA electronic annotation; ISS sequence or structural similarity

Genes annotated directly (4):
- b3galnt2 (beta-1,3-N-acetylgalactosaminyltransferase 2): involved in, ISS; IBA
- galnt7 (UDP-N-acetyl-alpha-D-galactosamine: polypeptide N-acetylgalactosaminyltransferase 7): involved in, IBA; IEA
- pomgnt2 (protein O-linked mannose N-acetylglucosaminyltransferase 2 (beta 1,4-)): involved in, ISS
- pomk (protein O-mannose kinase): involved in, IEA; ISS; IBA

Genes annotated directly: involved in, IBA (12):
galnt13, galnt8a.1, galnt2, galnt17, galnt3, galnt11, galnt16, galnt8b.1, galnt1, galnt9, galnt12, galnt18b

Genes annotated directly: involved in, IEA (7):
- c1galt1c1 (C1GALT1 specific chaperone 1)
- galnt10 (UDP-N-acetyl-alpha-D-galactosamine:polypeptide N-acetylgalactosaminyltransferase 10 (GalNAc-T10))
- galntl6 (polypeptide N-acetylgalactosaminyltransferase like 6)
- ogt.2 (O-linked N-acetylglucosamine (GlcNAc) transferase, tandem duplicate 2)
- pomgnt1 (protein O-linked mannose N-acetylglucosaminyltransferase 1 (beta 1,2-))
- pomt1 (protein-O-mannosyltransferase 1)
- pomt2 (protein-O-mannosyltransferase 2)

Further genes annotated to more specific terms (49):
b3gat1a, b3gat3, b4galt7, b4gat1, chpf2, chpfa, chpfb, chst11, chst3a, chst7, crppa, csgalnact1a, csgalnact2, ext1a, ext1b, ext1c, ext2, extl3, fcsk, fut8a, fut8b, galnt14, galnt8b.2, glceb, gxylt1a,
gxylt1b, hs2st1b, hs3st1, hs3st1l1, hs6st1a, hs6st1b, hs6st2, hs6st3a, hs6st3b, large1, large2, ndst1a, ndst1b, ndst2a, pofut1, poglut2, pxylp1, rxylt1, tmtc1, tmtc3, tmtc4, uxs1, xxylt1, xylt2
